Transcription factor: NEUROG2 (neurogenin 2)
Species: Homo sapiens
Database: ChEA3 tissue library, fibroblast
Content: genes co-expressed with the factor in samples of this tissue

Co-expressed genes (300):
LRRC10B, GADD45G, KRTAP4-2, SFTPA2, TCHH, PGA5, KRTAP9-2, KRTAP9-3, TNFRSF18, C14orf180, NTRK1, NEUROG3, TTYH2, FAM222A, MYO7A, SYT7, KRTAP3-2, IGFBPL1, NGB, ARHGAP9, IGHE, KRTAP9-8, SPMAP2, HES6, CRACDL,
MYCL, KRTAP4-4, TAC3, TRIM10, CNIH2, ZBTB18, CHRNA3, HAPLN4, KRTAP9-7, NCS1, SLC18A3, TSPAN33, PBXIP1, GLCE, C1QL1, RELL1, GMIP, NNAT, HEPACAM2, PCBP4, ICAM5, APBA2, WFIKKN2, ITGA9, TBC1D3F,
WNT10A, GGTLC3, ANKS1A, NINJ1, SEMA6B, SLC17A1, DISP3, DLL3, MTRNR2L4, SLC44A3, SSTR3, NEUROD4, SSTR2, INSRR, KALRN, GKAP1, RALGDS, SLC32A1, MAPK8IP3, ATP2B3, GRM2, RBM24, CRYBG3, INSM1, HSPA12A,
MICAL1, MCC, PVALB, PPP2R1B, MAPK8IP1, CAPN5, SYNM, AGAP3, SPOCK2, NECAB3, NRGN, SHD, TSPAN9, LIMD1, FAM53B, KRTAP3-3, CBFA2T2, ASS1, LZTS1, PGA3, RASL11B, ITGA7, LDLRAP1, TSPAN13, RAB26,
SEMA5B, TMEM71, SCN7A, SERPINI1, ZNF106, CSPG4P10, ATP1A3, KRTAP4-3, TAMALIN, TWF2, DBN1, MTRNR2L6, PRDM8, SLC6A13, SEPTIN6, SNPH, MUSTN1, DNTT, KRTAP9-1, IP6K3, BPNT2, TMEM63C, MFAP4, KLHL25, CHGB,
LRRC4, MAN2A1, SCG2, RP11-1415C14.3, KCNK12, TECPR1, JUP, FAM131A, BTN2A2, LRFN1, ACLY, LUZP4, DNAJC12, ULBP3, DRP2, HECW2, PDLIM4, MGAT4A, TFDP2, DNM2, FBXO10, BIN1, EYA4, PLD3, TACC2,
HS6ST1, DDB1, ANTXR2, MFSD12, ABTB3, REM1, KCNK18, KCNJ6, PPP1R17, ZNF462, DHH, PGA4, RAX, SNCAIP, PLTP, DEFB124, WNT9A, TRIM26, LRP4, RBFOX2, TEX2, CDC34, STYXL2, PAMR1, SUSD2,
IDH2, TMEM169, PIK3R3, UBASH3B, HMGA1P7, C14orf132, MEF2D, P3H1, MIB1, ZDHHC22, LDB1, FGD6, SPINK4, ST13, BCL7A, INSYN2B, PPP1R16B, RHBDL3, PKDCC, AD000091.3, KIF13A, PPFIA4, GTF3C1, MAP1A, TANC1,
HK1, AKT1, ATM, MAPK15, C1orf115, PLLP, TRABD2A, ATOH8, MPPED1, CUZD1, HECTD1, SEL1L3, LRRTM2, RP11-104C4.4, TRIM3, BRMS1, INHBE, FMNL3, DLL1, GADD45A, SH3BP1, EEPD1, ACER2, TTC39A, RFTN1,
MAT2A, ASIC1, MACO1, ANKRD26P3, IFFO2, PDPK1, ENC1, CCNY, KCNF1, SMAD5, TRAK2, SOX5, GRK5, ARHGAP6, DOK6, RP11-346J10.2, TUBA4A, ACADSB, NAXD, CHAT, TMEM120B, ZBTB46, ACAA1, MTCL2, CBFA2T3,
ADAMTS7P1, TP53I3, MAGED1, UNC5A, COPA, RPRML, COQ8A, SLC6A17, UNC5B, APMAP, AL513122.1, CALY, AMBP, CEMIP2, TP53INP1, GRIK2, KRTAP29-1, AFAP1, KCTD12, MYO1B, SPAG9, CRACD, CSPG4P11, GPR161, CREB5,
RASSF3, C1QTNF7, MDGA1, PLXNA1, MPP7, AGAP1, COPG1, TBC1D16, TRIM62, APOBEC2, EPHB2, CA7, PTPRU, C3orf80, THEM7P, VWCE, CHRD, SLC2A13, RAB11FIP5, SLC25A22, INTS6L, CHD4, SDK1, FRMPD4, PGD
